Organism: Homo sapiens
Source: Enrichr library Reactome 2022
Set type: genes taking part in a curated pathway
Resource: https://reactome.org/download-data

Genes (9):
AGO1 AGO2 AGO3 AGO4 DICER1 PRKRA TARBP2 TSN TSNAX

Gene list: Small Interfering RNA (siRNA) Biogenesis R-HSA-426486
